# MKX (mohawk homeobox)

Organism: Homo sapiens
Source: ChEA3 tissue library, all tissues
Content: genes co-expressed with the factor in samples of this tissue

Co-expressed genes (300):
TWIST2, OXTR, COL12A1, TNFRSF11B, PSG5, ADAM33, USP53, FGF2, FRMD6, CITED2, FSTL1, NEK7, ACKR4, MRC2, CEMIP, VASN, COL16A1, THBS1, PARVA, DDR2, ADGRA2, SOCS5, RECK, COL1A1, EFEMP2,
LAYN, PCOLCE, DKK1, WNT5A, ALDH1L2, SSTR1, MXRA8, MYLK, IGFBP6, FBLN2, OSR2, CD248, FBLN1, FBLN5, PODN, LOX, CRIM1, COL5A1, EXT1, MYOF, LOXL2, PRRX2, MRGPRF, COL1A2, HOXA11,
ADAMTS2, TIMP2, CALD1, SH3PXD2A, FBN1, MXRA5, COL5A2, EHD2, GREM1, TRAM2, THBS2, COPZ2, PRSS12, THY1, LRP1, CREB3L1, GAS6, SULF1, VEGFC, ELN, IRAG1, COL6A2, GALNT5, COL6A3, BDNF,
TMEM119, SSC5D, PDGFRB, TBX3, LMO7, IGFBP5, KIRREL1, LAMB2, TEAD1, CAVIN1, MMP2, VIT, SYDE1, IGFBP4, SERPINH1, FKBP10, RCN3, LAMC1, EVC, MEGF6, SLC38A11, STC2, CKAP4, CLMP, CDH11,
KITLG, CPZ, COL6A1, NFATC4, AHRR, ATP2B4, PRRX1, ADAMTS1, COL8A1, GPR176, PTK7, CCN1, NTN4, PDE1C, HOXA13, LOXL1, GAS1, SCARF2, IGFBP3, RAB11FIP5, FKBP9, MYL9, GPX8, SVEP1, DKK3,
KRTAP1-5, B3GNT9, EMILIN1, NFAT5, ADM, KANK2, ITGBL1, ITGA11, HEG1, TMTC1, ITPRID2, BAG2, KCNK2, PDP1, SPARC, TBX5, CYBRD1, SLC38A2, MMP3, TPM4, LPAR1, SEPTIN11, SLIT3, CAV1, CLIC4,
WNT5B, PTGFR, LMNA, PKD2, GNG12, FMN2, CCDC80, DRAM1, COLEC12, MARCHF4, TPM2, MFGE8, CCND1, SERPINE2, FAT1, NIBAN2, CYTH3, MYO1C, ARHGAP29, DSEL, SYPL2, CCN2, CCDC71L, FLNA, LAMA2,
HDLBP, ZCCHC24, COL15A1, LRRC15, PAMR1, PDCD1LG2, SEPTIN10, LGALS1, PXDC1, ALPK2, C1R, NDST1, TWSG1, TAGLN, ARHGEF17, DAB2, SUCNR1, MARVELD1, TGFB1I1, RAB23, TRAM1, AFAP1, TNC, SPOCK1, NGF,
RARG, C12orf75, PCDHGB5, SASH1, GPC1, LAMA4, ITGB1, CTIF, CALU, EVA1B, AC090094.1, PCDHGA12, ACTN1, ATP8B1, TRNP1, TMEM47, ISLR, AKAP12, VGLL3, SEC24D, CD151, ARCN1, ANGPTL2, TWIST1, TRIO,
FGF5, ARMC9, PXDN, PDLIM7, ANTXR1, CTSK, GLIS1, ASPH, RRAS, FERMT2, CCBE1, CERCAM, CRTAP, AEBP1, LIMA1, SEC61A1, CDC42EP1, OSMR, AMOTL2, CHPF2, EXT2, LTBP2, TSPAN4, ADAM9, PCDH18,
MTCL1, PTX3, FZD2, ATP8B2, TERT, HTRA1, FN1, PTPN14, SNX9, YAP1, IRS1, MME, TNS3, SETD7, P3H3, SH3BP4, NFIX, ODAD2, SIM1, WNT2, MASP1, C1orf198, RAI14, ARHGAP23, SEMA5A,
KDELR2, MAP4, SELENOM, LIMS2, CNOT12, SLC12A4, CSPG4, GLT8D2, PDGFRA, CD109, ZHX3, MAB21L1, KDELR3, BMP1, CYB5R3, RAD23B, PTPN11, PCDH10, PLOD1, NECTIN3, NID1, SHOX2, NID2, PTPRK, MAP3K19
